Transcription factor: GABPA (GA binding protein transcription factor subunit alpha)
Species: Homo sapiens
Database: ChEA3 tissue library, brain
Content: genes co-expressed with the factor in samples of this tissue

Co-expressed genes (300):
MORC3, SLC5A3, SON, RP11-340I6.6, BACH1, HSPA13, DYRK1A, C21orf140, DSCR8, SAMSN1, TRAPPC10, UMODL1, NCAM2, ABCG1, IFNAR1, ARID2, CAND1, CBR3, VDAC2P1, CLDN8, LIPI, USP25, DSTNP1, AF165138.7, ERG,
CH507-9B2.1, XPO1, UBA6, RP11-928F19.3, BRWD1, CH507-9B2.4, CR848007.5, B3GALT5, POLR2CP1, LL22NC03-22A12.12, ITSN1, METTL21AP1, SNX19P3, PWP2, AP000295.9, LTN1, GAPDHP16, ADAM10, IGLV2-23, AF121897.4, NRIP1, RPL7, SUB1, LLPHP2, RPL18AP2,
TCP10L, AP000563.2, DDX3X, WDR11, RP13-461N9.2, RP4-592A1.4, MIB1, RPS9P1, RIPK4, PDXK, ITGB2, KRTAP11-1, AGO4, RP11-275F13.3, RPS26P5, OR4E2, ZMYM2, AP000322.53, CH507-396I9.3, TLK1, EVA1C, GU182353.1, PDIK1L, CTNNB1, RBPMSLP,
RNGTTP1, WDR26, MATR3, OR2V2, SP3, SSR4P1, RPL12P9, RP11-115A15.4, CRIP1P4, MRPL51P2, FRYL, ITGAV, RIMKLB, MTCO1P7, CH507-152C13.3, FBXW11P1, TPTE, SESN3, RBM11, FAM171B, HMGCS1, PELI1, TRAV12-2, DNMT3L, TMEM97P1,
PPP2R5C, SH3BGR, OGT, MX2, PGAP1, DDX17, PGAM1P13, GNB4, SYNJ1, ZBTB21, CPD, AGPAT3, RPS3A, LYPD2, TSPEAR, TMEM47, RP11-517P14.7, PCMTD2, AHCTF1, CTNND1, RPS26P4, DDX6, HLCS, C2CD2, PHIP,
TMED7, VPS26C, MIER3, TPT1P1, URB1, NR2E1, CD164, PDCD4, SPMAP2, EXOC5, ZNF436, SPTLC1, CAPS2, ZNF702P, MCM3AP, AL031664.1, HMGN1P2, FDX1P2, ICOSLG, DSCR4, BP-21201H5.1, RP11-219H23.2, TACR3, STARD4, EIF4B,
SMIM11, RP11-718M20.5, TIMM9P2, ADAM9, CSNK1A1, TNKS2, MED13, SLC37A1, PDGFC, PTPRG, RAB2B, SEPTIN2, EIF4G2, DNAJC28, ZNF299P, KCNE1, PRKG1, PKNOX1, RP11-2H8.3, MTCYBP15, SEC23A, IBTK, TOB1, MAN2A1, RBM22P3,
CKAP5, STT3A, OR2C1, SIAH1P1, IPO7, USP9X, SNRPGP4, DSCAM, PTPN13, ZNF532, MRPL42, ARL5B, SPEN, STAM, ERBIN, CREB5, PAPOLA, PTAR1, USP34, CCNG1, ABI2, FTCD, IL10RB, APPBP2, ADAMTS5,
LSM3P5, ETS2, RBPJ, STAG2, LDHA, MCFD2, C21orf91, ANXA7, FCF1P6, BNIP3L, FAM91A1, PCBP3, CHD9, RCAN1, EIF4E, SLC38A2, CLIC4, CALU, PPP2R5E, KCNE2, TCP10L3, TOP2B, ZNF638, ADAM17, MBNL1,
KRT76, SNX19, ERLEC1P1, ROBO1, RP11-475E11.2, TJP1, RLIM, APP, ACVR2A, TRIM51DP, CEP170, RP11-167N24.3, TAOK1, DDX5, SF3B1, RP11-572P18.1, TCF4, TMPRSS2, SPATC1L, HIPK3, XPNPEP1, ZC3H12C, STON2, ZNF410, RFX7,
SKIDA1, H2BC1, SPRED1, AGPS, IVNS1ABP, OGA, PPP6R3, RP11-18B3.3, DRD5P1, SMCHD1, ZNF548, DPRXP5, PTBP2, EPHA7, ZCCHC7, TTC3, P4HA1, ARHGAP5, TCF12, MAP3K7CL, KLHL24, CCNC, UBASH3A, RANP3, SLC4A7,
NBR1, ARF1P2, G3BP1, GJA1, COPS2, AMER2, QKI, AC006960.5, TM9SF3, APOL4, SEPTIN14P2, TP53BP1, LAPTM4A, RAD21, AL354822.1, FAM3B, CLIC6, FAT1, IGSF5, CAPZA2, AP001425.14, POLR2B, DIP2A, POGZ, WDR27
